GO term: beta-1,2-oligomannoside metabolic process
Species: Candida albicans SC5314
Database: Gene Ontology annotations
Description: The chemical reactions and pathways involving beta-1,2-linked oligomannosides, which are found in fungal cell wall phosphopeptidomannan and phospholipomannan.
Identifier: GO:0070135
Synonyms: beta-1,2-oligomannoside metabolism
Parent terms: is a mannan metabolic process
Child terms with annotated genes: beta-1,2-oligomannoside biosynthetic process (2)
Aspect: biological process
Evidence codes: IMP mutant phenotype

Genes annotated directly (4):
- BMT1 (Bmt1p): acts upstream of or within, IMP PMID:18234669
- BMT3 (Bmt3p): acts upstream of or within, IMP PMID:18234669
- BMT4 (Bmt4p): acts upstream of or within, IMP PMID:18234669
- RHD1 (Rhd1p): acts upstream of or within, IMP PMID:18234669
